Organism: Homo sapiens
Source: ChEA3 tissue library, endocrine glands
Content: genes co-expressed with the factor in samples of this tissue

Co-expressed genes (300):
ZNF248, ZNF12, TNRC6A, STAG3, SF3B1, UBN2, VPS8, ARHGEF7, RBM33, LTN1, CEP350, CEP295, RIF1, DMTF1, TOGARAM1, N4BP2L2, CDH12P2, ELF2, IFI44L, DYNAP, COG5, RANBP2, CHD9, MIB1, DICER1,
N4BP2, ZNF407, CEP192, PCM1, EML4, ZKSCAN8, MON2, RP11-455G16.1, WSB1, MLLT10, HNRNPLL, SLFN11, UBE4A, EDEM3, ATXN7, AC024560.3, PTH2R, ZNF451, HECTD1, ALPK1, DMXL1, ANKRD36B, ZNF75D, ZBTB1, EPC2,
ERCC6, ALMS1, DENND4C, DOP1A, PIK3R4, KLC1, DENND11, ALG13, MARCHF1, TET1, ZNF586, MFSD8, CPLANE1, RELCH, SHPRH, FNDC3A, TRRAP, BIRC6, SETX, CELF2, ATXN1, SLC5A12, KMT2C, CMTR2, RALGAPA1,
ZNF721, MDN1, TRIM4, LNPEP, RLIMP1, BCLAF1, PPP6R3, TBCK, LYST, ODF2L, UBTFL8, RP11-188C12.2, STON2, DYRK1A, PGAP1, FANCL, AP002962.1, SPDYE16, AKR1B15, TUT7, AASDH, SMG1P5, RASEF, NKTR, HMCN1,
ZSCAN30, CPD, ZNF644, AC073052.1, ERVW-1, DOCK11, SNHG28, SCAF8, ZXDC, BRWD3, ZNF37A, KDM4C, MANBA, ZNF124, UBE3A, RP11-488L18.4, UBR2, SETDB1, DDX17, IQGAP1, STX7, DIS3, FNDC3B, PTCD3, TTC21A,
NRP1, CFAP69, DDHD1, SMG1P3, DMXL2, UGGT2, ANKRD36C, RBM39, LCLAT1, OGT, RPAP2, FAT4, VPS13C, ZNF736, BET1, TET2, TAS2R30, EXTL1, SPRED1, RELL1, GALNT3, CD36, TP53BP1, COPB1, SFT2D2,
RP11-749H20.3, CRYBB3, SMCHD1, RECQL, RUFY3, EEIG2, CCSAP, H4C5, WDR11, ZNF17, RP11-578F21.1, PKN2, KIAA1328, RBAK, FAM228B, SOS2, BAZ2B, POTEC, SCAF11, HERC1, STAM2, PBRM1, ZNF181, HMG20A, ZNF280D,
CHD6, REV1, ZNF132, B4GALNT2, GOLGB1, ZMYM2, CFLAR, NTAN1P2, VPS13D, ZNF471, USP9X, AKAP9, CENPC, WDR37, CYTH1, MTR, TNKS, CCDC90B, NCOA2, PPP1R12B, KIAA0825, FER, WDFY3, CLDN20, SMG1P1,
WRN, ADAMTSL3, SEL1L, SETD5, CAPN7, VPS13A, ACAP2, AOAH, CYP2A6, ZNF91, COG3, PDE4D, AKAP11, TARBP1, XAF1, CDK13, ZNF224, NBAS, TRPS1, RP11-274B21.1, ESYT2, RAB11FIP1P1, CDK14, NRBF2P5, ZNF460,
SNX13, BLTP1, TPST1, RP11-467H10.1, DDX60L, GOLGA4, SRSF10, RGS1, PIKFYVE, ITSN2, GPHRA, INO80D, FAM13B, ZNF84, ZNF148, ARID1B, SRP54, GPR34, SKIC3, ANKRD36BP2, ANKRD17, KLHL9, MTND1P11, SEC24B, CH17-64J14.4,
TRA2B, CAPNS2, RP11-848G14.5, RP4-800G7.3, DNAJB4, BPTF, USP34, TAS2R31, HIPK1, ZNF480, KCNE4, PPIP5K2, AGO4, MAP3K2, AC008072.1, WDR7, ZNF8-ERVK3-1, FNTA, EPS15, TRAPPC3L, RP11-82O19.2, ATP2B1, FCRL5, MAB21L2, UBE3B,
WHAMMP2, MIPOL1, H4C11, WASH5P, SLC39A9, HOXA1, FRK, PRR14L, AL356053.1, UTRN, GJA1P1, TSGA10, ITPRID1, RYK, TTC3, CRYBG1, UBR3, TASOR2, RP11-814E24.3, TAS2R46, CCDC7, ASTN2, RP11-241F15.3, CCDC169, LRRC37A3

Transcription factor: ZNF655 (zinc finger protein 655)
